Organism: Dictyostelium discoideum
Source: Gene Ontology annotations
Aspect: biological process
Evidence codes: IEA electronic annotation

Genes annotated directly (2):
- dak (deoxyadenosine kinase): involved in, IEA
- dgk (deoxyguanosine kinase): involved in, IEA

Further genes annotated to more specific terms (3):
thyB thyA dut

GO term: deoxyribonucleoside monophosphate biosynthetic process
The chemical reactions and pathways resulting in the formation of a deoxyribonucleoside monophosphate, a compound consisting of a nucleobase linked to a deoxyribose sugar esterified with phosphate on the sugar.
Identifier: GO:0009157
Synonyms: deoxyribonucleoside monophosphate anabolism; deoxyribonucleoside monophosphate biosynthesis; deoxyribonucleoside monophosphate formation; deoxyribonucleoside monophosphate synthesis
Parent terms: is a nucleoside monophosphate biosynthetic process
Child terms with annotated genes: purine deoxyribonucleoside monophosphate biosynthetic process (1); pyrimidine deoxyribonucleoside monophosphate biosynthetic process (3)
